microRNA set: Highly expressed in Centroblast
Species: Mus musculus
Database: miEAA, Cellular miRNAome Highly expressed mature

microRNAs (8):
- mmu-let-7c-5p
- mmu-let-7d-5p
- mmu-let-7f-5p
- mmu-let-7g-5p
- mmu-miR-103-3p
- mmu-miR-140-3p
- mmu-miR-25-3p
- mmu-miR-423-5p
